Gene set: lytic vacuole membrane
Species: Homo sapiens
Database: Harmonizome dataset GO Cellular Component Annotations 2023
Link: http://amigo.geneontology.org/amigo/term/GO:0098852
Set type: cellular component
Association: gene-cellular component associations from curated gene annotations
Measurement: association by literature curation

Genes (288):
ABCA2 ABCA5 ABCB6 ABCB9 ABCC10 ABCD1 ABCD4 ABHD6 ACP3 AHNAK ANKFY1 ANPEP ANXA2 ANXA6 AP1B1 AP1G1 AP1M1 AP1M2 AP1S1 AP1S2 AP1S3 AP2M1 AP3B1 AP3D1 AP3M1
AP5B1 ARL8A ARL8B ARRB1 ATP10B ATP11A ATP11C ATP13A2 ATP6AP2 ATP6V0A1 ATP6V0A2 ATP6V0A4 ATP6V0B ATP6V0C ATP6V0D1 ATP6V0D2 ATP6V0E1 ATP6V0E2 ATP6V1A ATP6V1B2 ATP6V1C1 ATP6V1C2 ATP6V1D ATP6V1E1 ATP6V1G1
ATP6V1H ATRAID BLOC1S1 CD63 CD74 CFTR CHMP1A CHMP1B CHMP2A CHMP2B CHMP3 CHMP4A CHMP4C CHMP5 CHMP6 CHMP7 CLCN3 CLCN4 CLCN5 CLCN6 CLCN7 CLN3 CLN5 CLU COL6A1
CP CSF3R CTNS CTSD CYB561 CYB561A3 CYBRD1 DAB2 DAGLB DEPDC5 DNAJC13 DNAJC5 DPP4 ECE1 EGF ENPEP ENPP1 FLCN FLOT1 FNIP1 GAA GBA1 GDAP2 GNA11 GNAI1
GNAI3 GNAO1 GNAQ GNB1 GNB2 GNB4 GOPC GPLD1 GPR137 GPR137B GPR137C GPR143 GRN HGSNAT HLA-DMA HLA-DMB HLA-DOA HLA-DOB HLA-DPA1 HLA-DQA1 HLA-DQA2 HLA-DQB2 HLA-DRA HLA-DRB1 HLA-DRB3
HLA-DRB4 HLA-DRB5 HLA-F HPS4 HPS6 HSPA8 IFITM1 IFITM2 IFITM3 IRGM ITFG2 KICS2 KPTN LAMP1 LAMP2 LAMTOR1 LAMTOR2 LAMTOR3 LAMTOR4 LAMTOR5 LAPTM4A LAPTM4B LAPTM5 LITAF LMBRD1
LNPEP LRP1 LRP2 LRRC8A LRRC8E LYN MARCHF1 MCOLN1 MCOLN2 MCOLN3 MEAK7 MFSD12 MFSD8 MINAR2 MIOS MTOR MYL11 MYO6 MYO7A NAPG NCSTN NEU3 NPC1 NPRL2 NPRL3
NSF OCA2 OCLN OSTM1 P2RX4 PCSK9 PGAP6 PHIP PI4K2A PIP4P1 PIP4P2 PLA2G4E PLD1 PLEKHF1 PLEKHM2 PSAP PSEN1 PSEN2 RAB14 RAB2A RAB5C RAB7A RDH14 RHEBP1 RILP
RMC1 RNF13 RNF152 RNF167 RNF183 RPTOR RRAGA RRAGB SCARB1 SCARB2 SEC13 SEH1L SIDT2 SLC11A2 SLC12A4 SLC15A3 SLC15A4 SLC17A5 SLC26A11 SLC29A3 SLC2A6 SLC2A8 SLC30A2 SLC31A2 SLC35F6
SLC36A1 SLC37A3 SLC38A7 SLC38A9 SLC39A14 SLC39A8 SLC44A2 SLC46A3 SLC48A1 SLC66A1 SPAAR SPAG9 SPG11 SPHK2 SPNS1 SPPL2A SPPL2B SPPL2C STARD3 STARD3NL STK11IP STX17 STX7 SZT2 TCIRG1
TECPR1 TFEB TLR3 TM4SF5 TM6SF1 TMBIM1 TMEM106B TMEM150C TMEM165 TMEM175 TMEM192 TMEM63A TMEM79 TMEM9 TPCN1 TPCN2 TRIM23 UBA1 UBA52 UBXN6 VAMP7 VAMP8 VASN VLDLR VPS11
VPS13A VPS16 VPS18 VPS33A VPS35 VPS39 VPS41 VTI1B WDR24 WDR41 WDR59 WDR81 ZFYVE26
